# HP_ABNORMAL_SPERM_TAIL_MORPHOLOGY

Organism: Homo sapiens
Source: MSigDB 2026.2.Hs, Human Phenotype Ontology

Abnormal sperm tail morphology. A structural abnormality of the sperm tail. [https://orcid.org/0000-0002-0736-9199, PMID:22198630]

Members (53):
AK7, AK9, AKAP3, ARMC2, AURKC, BRWD1, CATIP, CATSPER2, CCDC146, CCDC34, CCIN, CFAP206, CFAP251, CFAP43, CFAP44, CFAP47, CFAP54, CFAP57, CFAP58, CFAP61, CFAP65, CFAP69, CFAP70, CFAP74, CFAP91,
CT55, CYLC1, DNAH1, DNAH10, DNAH12, DNAH17, DNAH2, DNAH7, DNAH8, DNALI1, DNHD1, DRC1, DZIP1, FKBP6, FSIP2, IFT74, KCNU1, LRRC23, NUP210L, QRICH2, SPACA1, SPEF2, SSX1, STK33, STRC,
TTC29, USP26, WDR19

Exact source: HP:0012868
